Organism: Homo sapiens
Source: Enrichr library Transcription Factor PPIs
Set type: proteins that physically interact with the named protein or belong to its complex

Genes (63):
MBD3, HDAC4, SUMO3, HDAC1, MYC, RBM15B, RB1, TMEM121B, GRIN2B, ARID1B, HOXA1, PRDM13, DBNL, PAX9, CHD3, FOXG1, SLC39A6, TAF2, FOXC2, SUMO2, MBD2, MTA2, SHOX2, GTF2A1, HDAC5,
HDAC3, NR4A3, ELAVL1, HDAC7, MORF4L1, PPP1CA, PRPF4, LMO2, CACNA1H, CDX2, RHOBTB2, KDM1A, CDC20, CBX4, MEOX2, CACNA1A, RBBP4, ELF4, DGKQ, AR, BRD4, TFAP2C, ONECUT2, UBC, AXIN2,
HDAC2, MAF, MTA3, VGLL3, BMP2K, RBBP7, SIN3A, SLITRK3, RNF43, SMARCC2, PCNX1, RCOR1, ZNF217

Set: KDM5B
